Organism: Homo sapiens
Source: CellMarker 2.0
Tissue: Blood
Condition: normal

Marker genes (10):
- AXL (AXL receptor tyrosine kinase): review (PMID 31156637)
- CD2 (CD2 molecule): review (PMID 31156637)
- CD22 (CD22 molecule): review (PMID 31156637)
- CD45RA: review (PMID 31156637)
- CD5 (CD5 molecule): review (PMID 31156637)
- CLEC4C (C-type lectin domain family 4 member C): reported as BDCA-2; review (PMID 31156637)
- HLA-DR: review (PMID 31156637)
- IL3RA (interleukin 3 receptor subunit alpha): reported as CD123; review (PMID 31156637)
- SIGLEC1 (sialic acid binding Ig like lectin 1): review (PMID 31156637)
- SIGLEC6 (sialic acid binding Ig like lectin 6): review (PMID 31156637)

Cell type: Axl+ CD123+ Plasmacytoid dendritic cell (CD123+ Axl+DC), Blood
Papers: Human Dendritic Cell Subsets, Ontogeny, and Impact on HIV Infection. Frontiers in immunology 2019 (PMID 31156637)
